microRNA set: SCAF11
Species: Homo sapiens
Database: miEAA, NPInter mature

microRNAs (32):
hsa-miR-103a-2-5p hsa-miR-107 hsa-miR-128-3p hsa-miR-133b hsa-miR-15a-3p hsa-miR-15b-3p hsa-miR-16-1-3p hsa-miR-195-3p hsa-miR-199a-5p hsa-miR-199b-5p hsa-miR-216a-3p hsa-miR-25-3p hsa-miR-27a-3p hsa-miR-27b-3p hsa-miR-29a-3p hsa-miR-29b-2-5p hsa-miR-29c-3p hsa-miR-301a-3p hsa-miR-32-3p hsa-miR-33a-3p hsa-miR-33b-3p hsa-miR-363-3p hsa-miR-367-3p hsa-miR-3681-3p hsa-miR-424-3p
hsa-miR-493-5p hsa-miR-497-3p hsa-miR-670-5p hsa-miR-6838-5p hsa-miR-758-3p hsa-miR-92a-1-5p hsa-miR-92b-3p
